Disease: HIV-Associated Lipodystrophy Syndrome
Species: Homo sapiens
Database: DisGeNET, all sources
UMLS: C1136321
Class: Disease or Syndrome

Score 0.3 or more (2):
LMNA ZMPSTE24

Score below 0.1, mostly text-mined (10):
PPARG, ADIPOQ, CASP3, CRABP2, IL6, CXCL8, NEDD8, TNF, GLMN, LPIN1
